# AKAP1 K562

Organism: Homo sapiens
Source: ENCODE eCLIP, as collected in the RBP Gene Set Collection v1.0
Content: genes whose RNA carries reproducible eCLIP peaks of the protein in the named cell line

Bound RNAs (563):
CENPO, HOXB2, KHSRP, PCYT2, KCNK5, RBM38, FZR1, ARHGDIA, SEC24C, ADAMTS14, ARCN1, UBOX5, RRP36, NCS1, NACC1, SCAMP4, ICMT, CALM3, RAB11B, SYVN1, TIPE1, TMEM164, SPPL2B, LDLR, HOXB9,
TSPEAR-AS1, PEX14, GFER, ARFGAP1, MNMIP1, HOXB7, DNAJA3, KLHL27, PEX26, CMIP, CELF1, CTDSP2, CLUH, CEBPZOS, RAB35, PPP1R15A, SACK1H, PTPN1, TMBIM1, MLXIP, ECE1, MAEA, HNRNPU, FOXK1, SLC25A42,
PRKCSH, PRKAR2A, PHACTR4, WDR5, COTL1, SSR3, FOXO4, SNRPD3, EMC1, LIMD1, VAT1, NACA, CYTH1, DGCR2, SNX8, VCL, HNRNPF, REEP6, PTBP1, MFSD12, RNF40, CSNK1D, DNAJB2, RFWD3, CLSPN,
MLEC, GLIS2, FHIP2B, FLOT2, GATAD2A, H1-10, BCAT1, STEEP1, MVD, SEC61A1, METTL16, AK2, MAFG, SH3GL1, MMACHC, NKIRAS2, CAVIN1, PROSER3, PNMA8A, RNF166, PIAS4, MRTO4, UBA2, IGF2BP3, MRPL30,
PTPN18, MIR17HG, DFFA, ZC3H7B, DKKL1, CEP104, TMEM192, CRCP, QPCTL, EGFL7, MNT, DESI1, NFIX, CCDC174, CLCN7, ARHGEF10, SKA1, ZNF316, DCAF7, POLDIP3, TMUB1, USP5, HLA-E, GNE, METTL2B,
RTL10, MELTF, TNFAIP2, PXMP4, AP1B1, B4GALT1, ZNF426, FCF1, RAB1B, LZIC, AP3D1, WASF2, IGF2BP1, SDC3, FADS2, ZMIZ1, ZNF609, BRI3BP, TMEM201, SLC6A8, MED15, NMNAT1, GPI, MIDEAS, ARFGAP2,
SLC44A2, TXNIP, DNAJC5, CD82, JPT2, CARM1, ELL, ZFAND3, NSMF, URM1, GINS4, SLC25A25, NCLN, EXOSC6, APOOL, SLC7A5, ARVCF, LINC00115, ERCC2, RAB3IL1, ANAPC16, UBE2L3, RNF44, SLC35E1, BRD2,
NICN1, ACOX1, LDB1, TMBIM6, ZNF562, SEC14L1, PDCL, ATP2A3, NPLOC4, USP20, GATC, TXLNA, MED18, EXOC7, ACIN1, MAU2, EPB41, CBFA2T2, C19orf48P, AP5B1, PSAP, PYCR1, NAT14, GPALPP1, DNAJC21,
CPT1A, CCAR2, PDP2, H2AX, TOR4A, PDPK1, CDC42EP4, EFHD2, C11orf58, WARS1, YKT6, MBD3, GGA2, DLGAP4, PRKAB1, EIF4H, ALDH1A2, SMG7, KCTD5, DDX6, CBFA2T3, AJUBA, YIPF4, SMG5, INPP5B,
QPRT, ACTR1A, TMEM129, HCFC1, SFXN1, GLIPR2, GALNT2, TMPO, YIPF2, TAB1, PLXNA1, IFNAR1, SAE1, CINP, VHL, C22orf39, EXOSC2, RNASEH1, NECAP2, ABHD18, RASA3, MFN2, TMC6, MXD4, DHCR24,
TCFL5, DNAJC24, LZTR1, ANK1, HGH1, TPST2, NDUFC2, WDR82, EIF5A, SHISA5, GATA2-AS1, ATXN2L, KNL1, GMPPB, RCC2, TMEM222, RASA3-IT1, TMEM9, ANKRD11, CCDC9, SF1, ACVR2B, ARID3A, TADA2A, XRCC2,
GATD1, ILRUN, MAVS, CENPN, PFKFB4, GNL3L, TNPO3, PDXK, PROSER2-AS1, TMEM259, TNPO2, CASP10, AQP1, CCNY, MAPKAPK2, NDUFC2-KCTD14, TRAF2, PHF2, ZNF542P, ATP11A, RPS19, TEX261, WBP2, SACK1A, MTRES1,
KLF16, POLR1E, NHSL3, TIMM50, KLHL21, THRA, PPP6R1, STK40, ESRRB, KIF18B, ING5, SZRD1, TNKS, NIBAN2, NATD1, SGTA, MAGT1, EHD1, POLR2E, PGPEP1, OAZ1, GANAB, WDR48, SPN, UGGT1,
LSM14B, GOLGA3, DAP, DAZAP1, MAPRE3, KDM2A, NRF1, FOXRED2, PAIP2, DIAPH1, SUN1, SEMA7A, ILF3, LMNB2, PPIL2, MCUR1, ARF1, GRB2, FSCN1, PTPA, CMTR1, TGIF2-RAB5IF, NOL9, HIC2, HDGF,
FADD, RANBP1, FOXK2, ATXN7L3, STAT5B, MGRN1, VASP, APOL1, RUSF1, CHASERR, BCAN-AS2, PSMB2, AKT2, RAPGEF1, ASPNAT, SOX12, FAXDC2, SLX9, GTPBP1, PHRF1, BCL2L1, SREBF2, BRD4, PML, PTTG1IP,
KAT8, ABHD4, NDUFS7, TTLL12, VPS53, PXMP2, MYO1D, R3HDM4, TAL1, GET4, P4HB, JUP, ORMDL3, TLE3, EIF2S1, NDUFS1, GORASP1, TANGO2, DLST, INAFM1, TGM2, ZDHHC18, CDK2, PHC2, CSNK1G2,
MRC2, PCSK9, CNN2, PAICS, LEMD2, TAF8, YWHAG, GNPNAT1, DDIT4, TSR2, RINL, WDR73, C19orf25, NMT1, PACS1, NDE1, AIF1L, CHMP1A, PPIF, SCD, ZBTB7B, MPDU1, ST3GAL2, SOAT1, CTSB,
GTF2H3, F11R, PI4K2A, PLBD2, ABO, XPO7, RANGAP1, TNFRSF1B, ERGIC1, ARPIN-AP3S2, SEPTIN9, PHF19, PRIM1, GNA11, ARHGAP1, BAZ1B, MRPS16, IGFBP4, PRKAR1B, TMT1A, SIRT7, BBC3, CHID1, H2BC11, UPF1,
CEP72, MTHFR, DCAF16, LRCH3, HAUS2, RILPL1, PEA15, TXN2, PPP2R5D, DENND6A, DPM2, TRIM65, FAM78A, CDCA8, METTL2A, SMARCD1, SPAG9, STAT3, NFE2L1, SRP9, FBXW8, SLC19A1, COPZ1, MAZ, XPOT,
INIP, PGAM5, MRPL49, GNB4, PNPO, GNB1L, STAT5A, FBXO44, AP3S2, TGOLN2, MED22, NUP43, RAB2B, IQSEC2, PRR11, IP6K1, SPTB, POLR2C, SAMD4B, PRRC2B, RPL7L1, LSS, H2AZ2, NOP14, DHFR,
TRIM56, PSKH1, HYOU1, NUCB1, MAP4, POFUT2, DNAJC11, TK1, MPHOSPH8, THEM6, MLLT1, CDCA5, ATP6V0A1, MAD2L1, SUN2, ATG12, USP22, TGIF2, POLR3D, FBRSL1, MAP2K7, WDR4, LASP1, MTA2, UTP6,
SYNRG, ITPRIP, PYGO2, ATAD3A, FAM168B, HIRA, ZFPM1, RXRA, DYNLL2, TOP3A, TMEM109, KXD1, KDM4B, TBC1D24, NUDCD3, RBM43, RAI1, LBH, POLR2D, ZNF512B, SURF4, POLR1A, FAM234A, STMN3, CTSD,
KBTBD11-OT1, SPC24, BET1L, GOSR2, PPM1F, ADD1, TTC9C, ATF4, SERPINH1, DNM2, ABHD2, MIR3667HG, THOC5
